Organism: Homo sapiens
Source: miEAA, miRTarBase mature

microRNAs (1):
- hsa-miR-98-5p

microRNA set: SNORA25
